# Spontaneous Abortions

Organism: Rattus norvegicus
Source: Rat Genome Database disease ontology annotations
Evidence codes: ISO sequence orthology

Expulsion of the product of FERTILIZATION before completing the term of GESTATION and without deliberate interference.

Genes annotated directly (118):
- Habp2 (hyaluronan binding protein 2): ISO from CTD PMID:18539642
- Dhfr (dihydrofolate reductase): ISO from CTD PMID:18539642
- Itgb4 (integrin subunit beta 4): ISO from CTD PMID:18539642
- Lgals3 (galectin 3): ISO from CTD PMID:18539642
- Pgf (placental growth factor): ISO from CTD PMID:18539642
- Fn1 (fibronectin 1): ISO from CTD PMID:18539642
- Col5a2 (collagen type V alpha 2 chain): ISO from CTD PMID:18539642
- Sst (somatostatin): ISO from CTD PMID:18539642
- Sdf2l1 (stromal cell-derived factor 2-like 1): ISO from CTD PMID:18539642
- Il1b (interleukin 1 beta): ISO from CTD PMID:18539642
- Igfbp3 (insulin-like growth factor binding protein 3): ISO from CTD PMID:18539642
- Cd163 (CD163 molecule): ISO from CTD PMID:18539642
- Ackr4 (atypical chemokine receptor 4): ISO from CTD PMID:18539642
- Grcc10 (gene rich cluster, C10 gene): ISO from ClinVar PMID:25741868
- Itgb6 (integrin subunit beta 6): ISO from CTD PMID:18539642
- Csf3 (colony stimulating factor 3): ISO from CTD PMID:18539642
- Ecm1 (extracellular matrix protein 1): ISO from CTD PMID:18539642
- Jak2 (Janus kinase 2): ISO from CTD PMID:17989398
- Lif (LIF, interleukin 6 family cytokine): ISO from CTD PMID:18539642
- Chia (chitinase, acidic): ISO from CTD PMID:18539642
- Col13a1 (collagen type XIII alpha 1 chain): ISO from CTD PMID:18539642
- Cd226 (CD226 molecule): ISO from CTD PMID:18539642
- Mmp7 (matrix metallopeptidase 7): ISO from CTD PMID:18539642
- Rbp4 (retinol binding protein 4): ISO from CTD PMID:18539642
- Mmp12 (matrix metallopeptidase 12): ISO from CTD PMID:18539642
- Il20ra (interleukin 20 receptor subunit alpha): ISO from CTD PMID:18539642
- Il5ra (interleukin 5 receptor subunit alpha): ISO from CTD PMID:18539642
- Gls (glutaminase): ISO from CTD PMID:18539642
- Fetub (fetuin B): ISO from CTD PMID:18539642
- Klk10 (kallikrein related-peptidase 10): ISO from CTD PMID:18539642
- Col6a3 (collagen type VI alpha 3 chain): ISO from CTD PMID:18539642
- Emp1 (epithelial membrane protein 1): ISO from CTD PMID:18539642
- Ceacam1 (CEA cell adhesion molecule 1): ISO from CTD PMID:18539642
- Eftud2 (elongation factor Tu GTP binding domain containing 2): ISO PMID:32447180
- F13a1 (coagulation factor XIII A1 chain): ISO PMID:12933578
- Igfbp6 (insulin-like growth factor binding protein 6): ISO from CTD PMID:18539642
- Col4a6 (collagen type IV alpha 6 chain): ISO from CTD PMID:18539642
- Ceacam6 (CEA cell adhesion molecule 6): ISO from CTD PMID:18539642
- Timp3 (TIMP metallopeptidase inhibitor 3): ISO from CTD PMID:18539642
- Cxcl10 (C-X-C motif chemokine ligand 10): ISO from CTD PMID:18539642
- Igf2bp1 (insulin-like growth factor 2 mRNA binding protein 1): ISO from CTD PMID:35999615
- Arnt (aryl hydrocarbon receptor nuclear translocator): ISO from CTD PMID:18539642
- Mmp15 (matrix metallopeptidase 15): ISO from CTD PMID:18539642
- Il24 (interleukin 24): ISO from CTD PMID:18539642
- Il6 (interleukin 6): ISO from CTD PMID:18539642
- Cd164 (CD164 molecule): ISO from CTD PMID:18539642
- Lama4 (laminin subunit alpha 4): ISO from CTD PMID:18539642
- Tnfsf13 (TNF superfamily member 13): ISO from CTD PMID:18539642
- Mapre3 (microtubule-associated protein, RP/EB family, member 3): ISO from CTD PMID:18539642
- Cd8a (CD8 subunit alpha): ISO from CTD PMID:18539642
- Crisp3 (cysteine-rich secretory protein 3): ISO from CTD PMID:18539642
- Map2 (microtubule-associated protein 2): ISO from CTD PMID:18539642
- Foxred1 (FAD-dependent oxidoreductase domain containing 1): ISO from ClinVar PMID:22200994
- Ptgis (prostaglandin I2 synthase): ISO from CTD PMID:18539642
- P3h1 (prolyl 3-hydroxylase 1): ISO from ClinVar PMID:16199547
- Spag5 (sperm associated antigen 5): ISO from CTD PMID:18539642
- Ace2 (angiotensin converting enzyme 2): ISO from CTD PMID:18539642
- Traf1 (TNF receptor-associated factor 1): ISO from CTD PMID:18539642
- Il11 (interleukin 11): ISO from CTD PMID:18539642
- Alpg (alkaline phosphatase, germ cell): ISO from CTD PMID:18539642
- Col6a1 (collagen type VI alpha 1 chain): ISO from CTD PMID:18539642
- Hsd17b1 (hydroxysteroid (17-beta) dehydrogenase 1): ISO from CTD PMID:18539642
- Tgfbr1 (transforming growth factor, beta receptor 1): ISO from CTD PMID:18539642
- Tnr (tenascin R): ISO from CTD PMID:18539642
- F12 (coagulation factor XII): ISO PMID:24597288
- Cd69 (Cd69 molecule): ISO from CTD PMID:18539642
- Paep (progestagen associated endometrial protein): ISO from CTD PMID:18539642
- Il9 (interleukin 9): ISO from CTD PMID:18539642
- Cd68 (Cd68 molecule): ISO from CTD PMID:18539642
- Cacna1a (calcium voltage-gated channel subunit alpha1 A): ISO from ClinVar PMID:11439943
- Tnfsf10 (TNF superfamily member 10): ISO from CTD PMID:18539642
- Igf1 (insulin-like growth factor 1): ISO from CTD PMID:18539642
- F3 (coagulation factor III, tissue factor): ISO PMID:12579195
- Cd82 (Cd82 molecule): ISO from CTD PMID:20075392
- Tfrc (transferrin receptor): ISO from CTD PMID:18539642
- Apoe (apolipoprotein E): ISO from CTD PMID:22266326
- Itga2 (integrin subunit alpha 2): ISO PMID:19321657
- Pthlh (parathyroid hormone-like hormone): ISO from CTD PMID:18539642
- Cyp24a1 (cytochrome P450, family 24, subfamily a, polypeptide 1): ISO from CTD PMID:18539642
- Timp2 (TIMP metallopeptidase inhibitor 2): ISO from CTD PMID:18539642
- Ecm2 (extracellular matrix protein 2): ISO from CTD PMID:18539642
- Tgfb1 (transforming growth factor, beta 1): ISO from CTD PMID:18539642
- Cyp1a1 (cytochrome P450, family 1, subfamily a, polypeptide 1): ISO from CTD PMID:19022366
- Mbl2 (mannose binding lectin 2): ISO PMID:18927129
- Cc2d2a (coiled-coil and C2 domain containing 2A): ISO from ClinVar PMID:19777577
- Cd7 (Cd7 molecule): ISO from CTD PMID:18539642
- Igf2 (insulin-like growth factor 2): ISO from CTD PMID:18539642
- Flrt3 (fibronectin leucine rich transmembrane protein 3): ISO from CTD PMID:18539642
- Col1a2 (collagen type I alpha 2 chain): ISO from CTD PMID:18539642
- Mgat2 (alpha-1,6-mannosyl-glycoprotein 2-beta-N-acetylglucosaminyltransferase): ISO from CTD PMID:18539642
- Col9a2 (collagen type IX alpha 2 chain): ISO from CTD PMID:18539642
- Ifi35 (interferon-induced protein 35): ISO from CTD PMID:18539642
- Col5a1 (collagen type V alpha 1 chain): ISO from CTD PMID:18539642
- Serpinb3 (serpin family B member 3): ISO from CTD PMID:18539642
- Cd84 (CD84 molecule): ISO from CTD PMID:18539642
- Mmp19 (matrix metallopeptidase 19): ISO from CTD PMID:18539642
- Ncam1 (neural cell adhesion molecule 1): ISO from CTD PMID:18539642
- Pcdha3 (protocadherin alpha 3): ISO from CTD PMID:18539642
- Ifi44 (interferon-induced protein 44): ISO from CTD PMID:18539642
- Proc (protein C, inactivator of coagulation factors Va and VIIIa): ISO from ClinVar PMID:25741868
- Inha (inhibin subunit alpha): ISO from CTD PMID:18539642
- Ahr (aryl hydrocarbon receptor): ISO from CTD PMID:26593447
- Fst (follistatin): ISO from CTD PMID:18539642
- Tgfbi (transforming growth factor, beta induced): ISO from CTD PMID:18539642
- Muc4 (mucin 4, cell surface associated): ISO from CTD PMID:18539642
- Prlr (prolactin receptor): ISO from CTD PMID:18539642
- Ccl5 (C-C motif chemokine ligand 5): ISO PMID:17924206
- Col1a1 (collagen type I alpha 1 chain): ISO from CTD PMID:18539642
- F11 (coagulation factor XI): ISO PMID:25517908
- Csrnp3 (cysteine and serine rich nuclear protein 3): ISO from CTD PMID:18539642
- Igfbp1 (insulin-like growth factor binding protein 1): ISO from CTD PMID:18539642
- Fgf7 (fibroblast growth factor 7): ISO from CTD PMID:18539642
- Mmp11 (matrix metallopeptidase 11): ISO from CTD PMID:18539642
- Mgp (matrix Gla protein): ISO from CTD PMID:18539642
- Il12b (interleukin 12B): ISO from CTD PMID:18539642
- Serpinb3a (serpin family B member 3A): ISO from CTD PMID:18539642
- Il16 (interleukin 16): ISO from CTD PMID:18539642
- Agtr1a (angiotensin II receptor, type 1a): ISO from CTD PMID:18539642

Further genes annotated to more specific terms (42):
- Pkhd1 (PKHD1 ciliary IPT domain containing fibrocystin/polyductin)
- Dcdc2a (doublecortin domain containing 2a)
- Vwf (von Willebrand factor)
- Foxo3 (forkhead box O3)
- Map3k7 (mitogen activated protein kinase kinase kinase 7)
- Mcph1 (microcephalin 1)
- Il18 (interleukin 18)
- Mthfr (methylenetetrahydrofolate reductase)
- Cbx3 (chromobox 3)
- Sall1 (spalt-like transcription factor 1)
- Tab2 (TGF-beta activated kinase 1/MAP3K7 binding protein 2)
- Espn (espin)
- Pibf1 (progesterone immunomodulatory binding factor 1)
- Parg (poly (ADP-ribose) glycohydrolase)
- Cenph (centromere protein H)
- F2 (coagulation factor II, thrombin)
- Lcmt1 (leucine carboxyl methyltransferase 1)
- Plk1 (polo-like kinase 1)
- Anxa5 (annexin A5)
- Tle6 (TLE family member 6, subcortical maternal complex member)
- Gpx4 (glutathione peroxidase 4)
- Tbcd (tubulin folding cofactor D)
- Ccdc68 (coiled-coil domain containing 68)
- Tnfrsf1a (TNF receptor superfamily member 1A)
- Sycp3 (synaptonemal complex protein 3)
- Creb5 (cAMP responsive element binding protein 5)
- Asic5 (acid sensing ion channel subunit family member 5)
- Thbd (thrombomodulin)
- Cdk2 (cyclin dependent kinase 2)
- Slc31a1 (solute carrier family 31 member 1)
- Ccnb3 (cyclin B3)
- Ube2n (ubiquitin-conjugating enzyme E2N)
- Sall4 (spalt-like transcription factor 4)
- Nbas (NBAS subunit of NRZ tethering complex)
- Cxcl12 (C-X-C motif chemokine ligand 12)
- Padi6 (peptidyl arginine deiminase 6)
- Cdkn1a (cyclin-dependent kinase inhibitor 1A)
- Mir105 (microRNA 105)
- Mogs (mannosyl-oligosaccharide glucosidase)
- Tbc1d24 (TBC1 domain family, member 24)
- Grk2 (G protein-coupled receptor kinase 2)
- F5 (coagulation factor V)

Identifier: DOID:9003281
Synonyms: miscarriage; miscarriages; spontaneous abortion; tubal abortion; tubal abortions
Parent terms: is a Pregnancy Complications
Child terms with annotated genes: Threatened Abortion (1); Embryo Loss (21); Habitual Abortions (27)
